microRNA set: UAUAUAC
Species: Gallus gallus
Database: miEAA, miRBase Seed family mature

microRNAs (2):
- gga-miR-1812-5p
- gga-miR-466
